OTUB2 (Homo sapiens): relations recorded in MSigDB transcription factor motif sets

OTUB2 has its expression controlled by ETS2; JUN; PAX4.